Organism: Homo sapiens
Source: Gene Ontology annotations
Aspect: biological process
Evidence codes: IDA direct assay; IEA electronic annotation; ISS sequence or structural similarity

Genes annotated directly (3):
- NCK2 (NCK adaptor protein 2): involved in, IEA
- EIF2AK3 (eukaryotic translation initiation factor 2 alpha kinase 3): involved in, ISS
- NCK1 (NCK adaptor protein 1): involved in, IDA PMID:14676213; IEA

Further genes annotated to more specific terms (1):
DNAJC3

GO term: regulation of translation initiation in response to endoplasmic reticulum stress
Any process that modulates the frequency, rate or extent of translation initiation, as a result of endoplasmic reticulum stress.
Identifier: GO:0036491
Synonyms: regulation of translation initiation in response to ER stress
Parent terms: is a regulation of translation in response to endoplasmic reticulum stress; is a regulation of translational initiation in response to stress
Child terms with annotated genes: positive regulation of translation initiation in response to endoplasmic reticulum stress (1)
